# arachidonate 8(S)-lipoxygenase activity

Organism: Rattus norvegicus
Source: Gene Ontology annotations
Aspect: molecular function
Evidence codes: IEA electronic annotation; ISO sequence orthology

Catalysis of the reaction: arachidonate + O2 = (5Z,8S,9E,11Z,14Z)-8-hydroperoxyicosa-5,9,11,14-tetraenoate.

Genes annotated directly (2):
- Alox5 (arachidonate 5-lipoxygenase): enables, IEA; ISO
- Alox15b (arachidonate 15-lipoxygenase, type B): enables, ISO

Identifier: GO:0036403
Parent terms: is a oxidoreductase activity, acting on single donors with incorporation of molecular oxygen, incorporation of two atoms of oxygen
